aspartate carbamoyltransferase activity
Xenopus tropicalis, Gene Ontology annotations

Catalysis of the reaction: L-aspartate + carbamoyl phosphate = N-carbamoyl-L-aspartate + H+ + phosphate.

Identifier: GO:0004070
Parent terms: is a carboxyl- or carbamoyltransferase activity
Aspect: molecular function
Evidence codes: IBA biological aspect of ancestor; IEA electronic annotation

Genes annotated directly (1):
- cad (carbamoyl-phosphate synthetase 2, aspartate transcarbamylase, and dihydroorotase): enables, IEA; IBA
